Organism: Xenopus tropicalis
Source: Alliance of Genome Resources disease annotations
Evidence codes: IEA electronic annotation

Associated genes (1):
- g6pc3 (glucose 6 phosphatase, catalytic 3): implicated via orthology, IEA based on G6PC3 (Hsa)

Disease: severe congenital neutropenia 4
A severe congenital neutropenia that has material basis in homozygous or compound heterozygous mutation in the G6PC3 gene on chromosome 17q21.31.
Identifier: DOID:0112136
Synonyms: autosomal recessive severe congenital neutropenia due to G6PC3 deficiency; G6PC3-RELATED CONDITION; SCN4; severe congenital neutropenia, autosomal recessive 4; severe congenital neutropenia-pulmonary hypertension-superficial venous angiectasis syndrome
Parent terms: is a severe congenital neutropenia; is a autosomal recessive disease
